Organism: Mus musculus
Source: Alliance of Genome Resources disease annotations
Evidence codes: IEA electronic annotation

Associated genes (3):
- Tek (TEK receptor tyrosine kinase): implicated via orthology, IEA based on TEK (Hsa)
- Cdk7 (cyclin dependent kinase 7): implicated via orthology, IEA based on KIN28 (Sce)
- Ltbp2 (latent transforming growth factor beta binding protein 2): implicated via orthology, IEA based on LTBP2 (Hsa)

Further genes annotated to more specific terms (4):
Cyp1b1, Foxc1, Lrp2, Tyr

Disease: primary congenital glaucoma
A glaucoma that is characterized by damage to the optic nerves that reduces peripheral vision and leads to blindness, has material basis in mutation in the MYOC gene and appears before the age of 5 without other associated abnormalities.
Identifier: DOID:0050593
Parent terms: is a monogenic disease; is a physical disorder; is a glaucoma; is a Hereditary Eye Diseases
Child terms with annotated genes: buphthalmos (4); hydrophthalmos (4)
